# osteoporosis

Organism: Homo sapiens
Source: Harmonizome dataset GAD Gene-Disease Associations
Set type: disease
Association: gene-disease associations curated from genetic association studies
Measurement: genetic association by data aggregation from genome-wide association and other genetic association studies

Reduction of bone mass without alteration in the composition of bone, leading to fractures. Primary osteoporosis can be of two major types: postmenopausal osteoporosis (OSTEOPOROSIS, POSTMENOPAUSAL) and age-related or senile osteoporosis. (Experimental Factor Ontology, EFO_0003882)

Genes (145):
- NME7 (NME/NM23 family member 7)
- ADCY10 (adenylate cyclase 10)
- XCL1 (X-C motif chemokine ligand 1)
- PPP2R2B (protein phosphatase 2 regulatory subunit Bbeta)
- OSBPL1A (oxysterol binding protein like 1A)
- LRP1B (LDL receptor related protein 1B)
- PBX1 (PBX homeobox 1)
- ISG15 (ISG15 ubiquitin like modifier)
- MAEL (maelstrom spermatogenic transposon silencer)
- LOC284685
- VPS13B (vacuolar protein sorting 13 homolog B)
- PTH1R (parathyroid hormone 1 receptor)
- CTSK (cathepsin K)
- SLCO1C1 (solute carrier organic anion transporter family member 1C1)
- CA10 (carbonic anhydrase 10 (inactive))
- PTH (parathyroid hormone)
- CD247 (CD247 molecule)
- RUNX2 (RUNX family transcription factor 2)
- CNR1 (cannabinoid receptor 1)
- CYP19A1 (cytochrome P450 family 19 subfamily A member 1)
- MARK3 (microtubule affinity regulating kinase 3)
- F5 (coagulation factor V)
- VDR (vitamin D receptor)
- B3GALT2 (beta-1,3-galactosyltransferase 2)
- DOK6 (docking protein 6)
- SOX6 (SRY-box transcription factor 6)
- FAM78B (family with sequence similarity 78 member B)
- CNR2 (cannabinoid receptor 2)
- TERC (telomerase RNA component)
- RAP1A (RAP1A, member of RAS oncogene family)
- COL1A2 (collagen type I alpha 2 chain)
- NOG (noggin)
- CD38 (CD38 molecule)
- GHRHR (growth hormone releasing hormone receptor)
- DPT (dermatopontin)
- TCIRG1 (T cell immune regulator 1, ATPase H+ transporting V0 subunit a3)
- ZBTB40 (zinc finger and BTB domain containing 40)
- HSPA1L (heat shock protein family A (Hsp70) member 1 like)
- CHM (CHM Rab escort protein)
- TUT7 (terminal uridylyl transferase 7)
- UCK2 (uridine-cytidine kinase 2)
- SELP (selectin P)
- UMOD (uromodulin)
- GHRH (growth hormone releasing hormone)
- RXRG (retinoid X receptor gamma)
- KCNH5 (potassium voltage-gated channel subfamily H member 5)
- USO1 (USO1 vesicle transport factor)
- HSPA1B (heat shock protein family A (Hsp70) member 1B)
- RERE (arginine-glutamic acid dipeptide repeats)
- SCYL3 (SCY1 like pseudokinase 3)
- MGST3 (microsomal glutathione S-transferase 3)
- SELL (selectin L)
- RCSD1 (RCSD domain containing 1)
- CA8 (carbonic anhydrase 8 (inactive))
- MTHFR (methylenetetrahydrofolate reductase)
- GPA33 (glycoprotein A33)
- NOS3 (nitric oxide synthase 3)
- BGLAP (bone gamma-carboxyglutamate protein)
- VNN1 (vanin 1)
- SOST (sclerostin)
- TPD52 (tumor protein D52)
- MPC2 (mitochondrial pyruvate carrier 2)
- FDPS (farnesyl diphosphate synthase)
- ILDR2 (immunoglobulin like domain containing receptor 2)
- SPTBN1 (spectrin beta, non-erythrocytic 1)
- TBC1D8 (TBC1 domain family member 8)
- SPARC (secreted protein acidic and cysteine rich)
- POGK (pogo transposable element derived with KRAB domain)
- TNFRSF1B (TNF receptor superfamily member 1B)
- SLC26A2 (solute carrier family 26 member 2)
- CCDC148 (coiled-coil domain containing 148)
- HSPA4L (heat shock protein family A (Hsp70) member 4 like)
- WIF1 (Wnt inhibitory factor 1)
- SFRP1 (secreted frizzled related protein 1)
- GHSR (growth hormone secretagogue receptor)
- TGFB1 (transforming growth factor beta 1)
- AKAP7 (A-kinase anchoring protein 7)
- SLC22A11 (solute carrier family 22 member 11)
- CLCN7 (Cl-/H+ antiporter 7)
- FGF2 (fibroblast growth factor 2)
- CRIPTO (cripto, EGF-CFC family member)
- LRP5 (LDL receptor related protein 5)
- SSU72 (SSU72 homolog, RNA polymerase II CTD phosphatase)
- SLIT3 (slit guidance ligand 3)
- TNFSF11 (TNF superfamily member 11)
- NRG1 (neuregulin 1)
- NR5A2 (nuclear receptor subfamily 5 group A member 2)
- TNFRSF11B (TNF receptor superfamily member 11b)
- PGR (progesterone receptor)
- AAGAB (alpha and gamma adaptin binding protein)
- METTL18 (methyltransferase 18, RPL3 N3(tau)-histidine)
- CYP3A4 (cytochrome P450 family 3 subfamily A member 4)
- FLNB (filamin B)
- BMP4 (bone morphogenetic protein 4)
- LRRC52 (leucine rich repeat containing 52)
- CTR9 (CTR9 component of Paf1/RNA polymerase II complex)
- FAM135B (family with sequence similarity 135 member B)
- DCAF6 (DDB1 and CUL4 associated factor 6)
- ESR2 (estrogen receptor 2)
- TNFRSF11A (TNF receptor superfamily member 11a)
- BLZF1 (basic leucine zipper nuclear factor 1)
- FBXO5 (F-box protein 5)
- GHR (growth hormone receptor)
- ALDH7A1 (aldehyde dehydrogenase 7 family member A1)
- ESR1 (estrogen receptor 1)
- SFT2D2 (SFT2 domain containing 2)
- WLS (Wnt ligand secretion mediator)
- CALCR (calcitonin receptor)
- COL1A1 (collagen type I alpha 1 chain)
- CA2 (carbonic anhydrase 2)
- KIFAP3 (kinesin associated protein 3)
- TNF (tumor necrosis factor)
- HK2 (hexokinase 2)
- MAPRE2 (microtubule associated protein RP/EB family member 2)
- SELE (selectin E)
- CCDC27 (coiled-coil domain containing 27)
- ZNF239 (zinc finger protein 239)
- CREG1 (cellular repressor of E1A stimulated genes 1)
- TIPRL (TOR signaling pathway regulator)
- FIRRM (FIGNL1 interacting regulator of recombination and mitosis)
- CLINT1 (clathrin interactor 1)
- PLOD1 (procollagen-lysine,2-oxoglutarate 5-dioxygenase 1)
- DMD (dystrophin)
- ALDH9A1 (aldehyde dehydrogenase 9 family member A1)
- ARHGEF3 (Rho guanine nucleotide exchange factor 3)
- PIBF1 (progesterone immunomodulatory binding factor 1)
- STAT1 (signal transducer and activator of transcription 1)
- ATP1B1 (ATPase Na+/K+ transporting subunit beta 1)
- PLEKHG1 (pleckstrin homology and RhoGEF domain containing G1)
- CNTNAP2 (contactin associated protein 2)
- OR4D10 (olfactory receptor family 4 subfamily D member 10)
- PPARG (peroxisome proliferator activated receptor gamma)
- AR (androgen receptor)
- CDC73 (cell division cycle 73)
- CNOT6 (CCR4-NOT transcription complex subunit 6)
- LMX1A (LIM homeobox transcription factor 1 alpha)
- SLC19A2 (solute carrier family 19 member 2)
- MPZL1 (myelin protein zero like 1)
- TADA1 (transcriptional adaptor 1)
- TBX19 (T-box transcription factor 19)
- IL1RN (interleukin 1 receptor antagonist)
- CRTAP (cartilage associated protein)
- GPR161 (G protein-coupled receptor 161)
- POU2F1 (POU class 2 homeobox 1)
- LRP4 (LDL receptor related protein 4)
